Organism: Homo sapiens
Source: HGNC gene groups

Members (4):
CNIH1, CNIH2, CNIH3, CNIH4

Gene group: Cornichon family (CNIH)
References: PMID:17607000.
Identifier: HGNC group 2326
